# PD089656

Organism: Homo sapiens
Source: Probes & Drugs

Targets (10):
- CHRNA1 (cholinergic receptor nicotinic alpha 1 subunit): cellular pActivity 7.62
- CHRNA3 (cholinergic receptor nicotinic alpha 3 subunit): cellular pActivity 8.59
- CHRNA4 (cholinergic receptor nicotinic alpha 4 subunit): cellular pActivity 7.4
- CHRNB1 (cholinergic receptor nicotinic beta 1 subunit): cellular pActivity 7.62
- CHRNB2 (cholinergic receptor nicotinic beta 2 subunit): cellular pActivity 7.35
- CHRNB4 (cholinergic receptor nicotinic beta 4 subunit): cellular pActivity 7.4
- CHRND (cholinergic receptor nicotinic delta subunit): cellular pActivity 7.62
- CHRNG (cholinergic receptor nicotinic gamma subunit): cellular pActivity 7.62
- SLC6A2 (solute carrier family 6 member 2): cellular pActivity 5.19
- SLC6A3 (solute carrier family 6 member 3): cellular pActivity 5.1
